Zollinger-Ellison syndrome
Homo sapiens, Enrichr library Rare Diseases AutoRIF ARCHS4 Predictions

Set type: genes associated with a disease
Resource: https://amp.pharm.mssm.edu/geneshot/

Genes (200):
ABCC1, ABCD1, ABTB2, ACSL1, ACSL5, ADIPOR2, ADORA2A, AGPAT3, ALDH4A1, AMPD3, ANAPC2, ANO6, ANPEP, ANXA11, AOX1, APH1A, ARFGEF2, ARHGEF11, ARHGEF2, ATP13A3, ATP1A1, B4GALT5, BCL3, BLTP2, CANT1,
CAPZB, CASP5, CAST, CCDC71, CEBPB, CERS2, CFB, CHMP4B, CLCN7, CLPTM1, CLUH, CMTR1, CREG1, CTSA, CTSZ, DHX58, DIAPH1, DNM2, EHBP1L1, EHD1, EIF4G1, ELF4, ELL, EPHX1, ESRRA,
FAM120A, FBRS, FCGRT, FLII, FLVCR2, FOSL2, FURIN, GAK, GANAB, GNS, GPR84, GRAMD1A, GRINA, GRN, HDLBP, HELZ2, HEXB, ICAM1, IER3, IFNGR2, IGF2R, IL13RA1, IL1RN, ILRUN, INF2,
IRAK2, ISY1-RAB43, ITIH4, KCNQ1, KDM5C, KHNYN, LAMP1, LASP1, LRP10, LRRC59, MAFG, MAN2B1, MAPKAPK2, MARK2, MGAT1, MGAT4B, MINK1, MLEC, MMP19, MOGS, MYO1E, MYO9B, N4BP1, NFKB1, NFKB2,
NINJ1, NOP9, NR1H4, NR1I2, NUCB1, OGDH, OGFR, OSBP, OSGIN1, P4HB, PACSIN2, PCK1, PCK2, PCNX3, PFKFB3, PHRF1, PI4K2B, PICALM, PIM3, PLAUR, PLCB3, PLEKHM2, PNPLA6, POR, PPIF,
PPP6R1, PRKCD, PSMD3, PTPN1, RAB20, RAB35, RAB5C, RAPGEF1, RBM47, RELB, REXO1, RIPK1, RNF19B, RPS6KA1, RXRA, SBNO2, SDF4, SEC16B, SEC61A1, SELENOP, SEPHS2, SEPTIN9, SIRPA, SLAMF7, SLC36A1,
SLC39A7, SLC4A2, SMG5, SNX9, SOCS3, SP1, SPHK1, SPSB1, SQOR, SQSTM1, SRC, SRPRA, SRXN1, STAT6, STEAP3, STK40, SUPT6H, SURF4, SZRD1, TAOK2, TBC1D2B, TGOLN2, TICAM1, TJP2, TLN1,
TM9SF3, TMBIM1, TMEM127, TMEM63B, TNFAIP2, TNFRSF14, TNIP1, TOM1, TPCN1, TRAF1, TRAPPC10, TRIM25, TRIP10, TRIP12, UNC93B1, UPF1, USP12, USP19, VASP, VDR, WDR1, ZC3H12A, ZDHHC5, ZFP91, ZNRF2
